Organism: Homo sapiens
Source: Harmonizome dataset DepMap CRISPR Gene Dependency
Set type: cell line
Association: gene-cell line associations by sensitivity of cell line to gene knockdown
Measurement: relative cell proliferation

Genes (1948):
TMEFF1, RAB11FIP1, IDNK, EZR, PCDHGA3, COPS7B, BTN2A1, CLMN, MTERF1, EPHA8, ADRA1B, TOP6BL, POGLUT1, HLA-DMB, IL26, NXT2, MROH2B, IHH, ARSD, RNASE11, ASPHD2, NIPAL4, RWDD2A, NXPE4, PJVK,
P4HA2, SH3TC2, SLC35B4, XPNPEP2, HTR3B, CASK, CBL, GPR171, GNA12, AAGAB, DNAJC6, RASA2, AGPAT5, PBX1, BLOC1S2, CEACAM8, CYP8B1, CISD2, SPMIP9, ATP1A2, FGF12, SLK, AGK, CLDN2, ACSL6,
TMEM126B, C12orf75, DIRAS2, KCTD6, GJC2, FBXL12, DNAH3, RPH3A, MMP14, KRT23, FTO, TET3, SAXO5, WNT4, KRT14, MDFI, ADM5, ANKRD13A, GRIPAP1, ALDH1B1, PCDHGA8, ICAM3, KRTAP12-1, PML, ZNF366,
NOL4L, SLC7A8, ZNF562, RNF17, AP2A1, POGK, KIF2B, C11orf21, REXO1, SH3BP4, LRIG3, TCEA1, BRSK1, PIH1D1, FBXO4, LARP1B, CCL8, MAPKAPK3, CHSY1, CCDC77, XPNPEP3, TMEM236, B4GALT4, AFDN, UGT2B28,
ZBTB43, NLRP9, SLC1A7, RAD50, MCOLN3, ELAPOR2, HS3ST2, TPST2, TMEM117, PTGIR, ZNF32, OLFML1, BRD3, DHRS4L2, NOS1, SLITRK4, PMAIP1, QTGAL, RABL3, CEP44, DNAJC24, GLCE, ZNF256, RLF, CD164L2,
CCDC32, TMEM225, IL12A, ALOXE3, KIF2A, NLRC4, AGMAT, APOC4, APAF1, TBC1D31, TENM4, SCN1A, CCDC157, GTPBP3, HABP2, UBXN11, PDP1, JAKMIP2, ADD1, OSCP1, KRTAP13-2, KLHDC9, DMAC2, KCNS2, RAPGEF5,
TMEM14A, HAPLN1, PLAC8L1, SYT10, CBLB, SERAC1, SRPK3, UBQLN3, PRAP1, PLXNC1, TSHZ2, AHDC1, CCL14, RSU1, SYN1, HDX, HORMAD1, RHOT2, DPCD, MUC6, CGRRF1, ADAM21, SOX11, ABCB8, AGMO,
MYH4, TUBAL3, GRIK2, GSTA5, ZFP82, CSMD2, ZNF180, TOMM20L, C1QTNF7, MICU2, MAB21L2, LIMCH1, APOBEC1, STXBP2, CDK20, CDHR5, SLAMF6, ATAD3A, GARIN6, WRAP73, TCL1B, PRMT7, KCNK16, CYP26B1, HIBCH,
BRME1, KCTD21, ADGRL3, GSTM5, TRUB1, ZNF541, CSRNP1, MUC5B, PCDHGB6, SLC11A2, GRIN2B, VPS13A, B3GNT3, ATP8B2, ZBTB42, SMIM1, GGT5, KRTAP3-2, MXRA8, FBP2, PIANP, RAB17, IPO4, SLC9A5, YBEY,
CEACAM19, GNGT2, SYT3, TTPA, OAS1, PBXIP1, PIP4P2, CYP2C9, SIDT1, PDLIM1, EPHA10, GAST, ARHGEF16, IFT27, TAFA2, TFCP2, TMEM102, TXNDC16, EMCN, ATG4A, VANGL2, ZNF561, MCAT, CD40, GP2,
INPP5F, PSG4, KYNU, COMMD9, PODXL, ATPAF2, SLC2A3, HTT, RHBDD1, GABRD, VPS13C, CDC34, RETREG3, REPIN1, CACNA1E, CTSV, LMTK3, PCP4L1, GLIPR1L2, PCDHB10, TESC, MTX1, S100PBP, INPP5K, RASAL3,
BEND2, PI3, ZBTB2, DNAH11, SNX8, TCP11L2, TRIM38, GPR179, PGM1, TRIM25, WHRN, TXN2, RNF6, CORO1C, GABRQ, MUC16, RASGRF2, SPATA31F1, PLEKHB2, GLP1R, CASQ2, HAS1, GRIN2D, RIMBP2, SHCBP1,
ADAP2, ORMDL1, LDLRAD2, S1PR3, CCDC25, DPH5, PPP3CC, COL3A1, GOLM1, PLOD3, SEMA3E, ALPG, SLC35H1, OTUD6B, ATP2C2, NYAP2, PTH2R, PFKFB3, SLC35A4, CNOT6L, ZCCHC17, CST9, PLA2G2F, CXCL13, DGKB,
TRPV4, FGD1, GIMAP8, IVL, IQCF3, PLA2G2A, PXYLP1, IL4, DZIP1, LCE6A, HELZ, LZTS2, NCSTN, FASTKD2, RBFA, FBXW7, NR0B2, CD38, FAM209B, KIAA0319L, ACSM5, AP2B1, UGT2A1, MYRF, HTR1A,
PCDHB7, GATAD1, ZNF736, SLCO4C1, PLA2G4E, ANP32D, EPHX3, CARHSP1, ARSI, LRRC17, ADGRB3, MMRN1, LETM2, GAPDHS, ADAMTSL2, KCNJ11, PUM3, SLC37A1, B4GALNT4, HEPHL1, SLC36A3, ZSWIM4, MESD, ST8SIA2, RASAL1,
ALMS1, S100A2, STAB2, ZBTB33, SLCO1B3, TOB1, EXOC3L4, TDRD10, NADK, PXK, STAT2, TNFRSF4, PRKCI, RBP5, CAVIN1, LYRM7, NTAN1, PRXL2C, HRCT1, MYCN, OTOR, ARPC1A, UGT2B15, UBE2L6, CRHR2,
KRTAP13-1, MIB2, MIIP, TMEM202, RNASEH1, ZNF704, ZC3HC1, PELI2, RAB27B, SORCS1, CYP4F3, CNTNAP5, KDM1A, GRIK4, NSUN3, TMC4, FASLG, KCTD8, GRAMD2B, GMEB2, CYP2A6, KIF19, OPN1SW, POLR3G, TCIRG1,
CDRT15L2, NOSIP, ATAD2B, MNDA, PAN2, COQ3, NUMB, RNASE3, RFTN1, IQSEC1, S100A14, CPNE6, ASF1A, TPD52L3, COMMD5, ZNF683, ATP2B4, VPS50, HHIPL1, PABIR2, SUPT3H, MAN2B2, PRL, USP31, MRPL30,
TMEM233, RNF214, ZNF699, FGF2, ZFPM2, SIX6, RTKN, PCDHB4, FIBCD1, FIG4, SZRD1, TARS3, APC2, ANKZF1, USP48, PCK2, RANBP17, GRIA1, TLR9, PLEKHD1, FKBPL, TRPM2, HLA-DPB1, NDUFS4, CSK,
LRRC4B, SELENOS, CLDN8, PPT2, C12orf43, CNBP, ODF2, PP2D1, TMEM109, WSCD2, SERINC5, GIMAP6, MRRF, ZBTB20, NHSL3, MTO1, STARD4, GLRA1, HSD17B6, OSGIN1, ADGRF4, SLC35D3, CLK3, ADAP1, C1orf74,
TCL1A, PDE9A, ACSS3, NIPA2, KRTAP10-5, ABAT, GJA5, PIN4, XKRX, RHBDL3, ANKK1, PRCP, SELL, TAS2R31, CLEC1B, SLFN11, OSBPL7, CCNB3, DEPDC4, PTCH2, PNMA5, EGFL8, GASK1A, CRB2, USP43,
NEFH, TRIP12, PIGV, GSK3B, MZB1, MYBPC2, GNG7, UBAP2, CHCHD6, MLC1, GPR176, LBP, CCDC85C, SNX27, SLC12A8, CACNA1A, SLC35F3, GEM, LRRC41, SRD5A3, LIG3, OSBP2, TMEM145, NUBPL, PGLS,
RSPH14, TJP1, NUAK2, KRTAP21-3, IL22RA1, ASB14, MRPL52, TRABD2B, STEAP3, TMTC2, SCLY, RTL8B, LCE3C, COL7A1, ABHD3, CHST11, PPP6R1, ESCO1, ZNF362, ESR2, NDFIP1, DCD, PRSS27, WDR13, TIMD4,
MYBPH, LGALSL, RIC8A, PARD3, SIM1, APOBEC3H, WBP4, DENND6B, LEF1, RETSAT, ACAT2, RGS10, MECR, DTX2, FOXI2, DRC8, CFAP91, GPX1, SIRT4, ARG2, NPC1L1, HERC3, XYLB, ORMDL2, R3HDML,
ARRDC2, ORC2, ECH1, HBE1, CLPX, CCDC80, GNG8, UROS, PAK4, RAPGEF1, PPFIA3, CFAP410, POLK, ECSIT, ALS2CL, ITGBL1, GRAMD1C, ZNF483, MAGEB6, ENTHD1, FBXO15, C4BPA, MS4A4A, LVRN, NRXN3,
DUS4L, METAP1D, CFAP299, TNFRSF10D, ZNF550, CRYBA2, SRRD, TRIM39, RAB5IF, CELSR1, SEC14L6, POU2F1, DEFB112, PHF2, PCDHAC2, GLT6D1, SLF1, SMYD5, SPICE1, PTPDC1, DNAAF5, ATP1A3, MNX1, PPP1R37, MCOLN1,
RBM46, CD34, MORC3, ASIC5, FCER2, NUAK1, CA10, CHCHD10, STATH, PSMB9, XYLT1, HEXD, GJA4, SLC25A48, RMDN3, PLCB1, FAP, SGMS2, AQP5, NECTIN4, ALOX12B, C14orf119, RAB11FIP4, TRMT10B, PSG8,
SAMD11, YLPM1, CEP135, RNF175, PRSS3, C1orf141, AGRN, VPS35L, CHPF, TIMM21, SUPT7L, ZSCAN22, MED16, CNTNAP3B, DUS2, IRX2, TUBB2B, ANKRD54, OXLD1, MAP3K6, SLC30A7, HOXB4, FRMD7, NDUFAF6, BCKDHA,
CCR3, CHURC1, GTPBP10, CTNND2, LCE3B, ANAPC7, ZNF385A, CTSG, ZFYVE28, FAM221A, COX16, ECEL1, PCDHGA10, MPND, DUS3L, VAV1, AIFM2, RMND1, PSG9, CLUH, FOXB1, NDUFA3, ZDHHC3, TP53BP2, COX14,
NUB1, CCDC106, SSTR3, TACR1, C2CD4D, SPATA20, GABRA2, USP14, CYP26A1, PPP1R16A, SIVA1, NPFFR1, ZNF474, ZNF668, PIGB, ZKSCAN2, NME6, LIN9, MYH7, PRSS38, PGC, ZNF135, DCAF6, USF2, FTSJ1,
MAGEA12, PDZD11, TET1, CFHR2, GPR50, BLTP3B, NGRN, ZNF235, HCCS, KIF1A, UGT1A4, MYO7B, APOL5, EMP3, ETV3, ANO9, ELOVL7, ADCY4, FN1, SMARCC1, EPHB2, SPDYE4, MEX3D, CSDC2, GAN,
SURF4, ZNF584, CNOT6, RASSF6, SIAE, PHKA1, HELB, ALDH3A2, RAI1, CGNL1, DCAF8, TJP2, XIRP1, MRM3, FCHO2, STK36, VSIG2, ZMYM4, SCO2, CISH, PDSS2, HOXB2, MYO1F, CHST13, IGFBPL1,
IFI44, TAMALIN, RBP4, CDH9, TNFRSF13B, TNS3, FAM162B, ACAD10, NFX1, LRRC75B, AK7, ATP2B3, TMEM121B, MTSS2, MTRES1, CLIC4, SLC25A35, STOML2, LAIR2, PLA2G2D, ACAD9, RASD1, PFKM, DTX4, CAPN14,
RBIS, OTOG, CEACAM6, PRAMEF12, CHD3, IFT80, PARD6B, ARLN, COMMD3, HIC2, SNX18, SPINK1, HAO1, LPAR5, GCKR, TAFA3, KXD1, SEPHS1, COQ5, LETMD1, ZC2HC1B, NTN1, SEC31B, PHC1, KHDC1L,
FAM76A, MANEAL, LGALS3BP, ESYT2, ADGRE1, MTERF4, GZMM, INHBA, POLE4, CNPY2, ATAD5, KRT7, CD200R1, ERCC6L, IFNE, SCAMP3, GTPBP8, ARHGEF15, LRRC10, PWWP2A, PYY, HMOX2, FRS3, CLDN20, SSX2IP,
PFN4, DLX2, GFM2, DMAC1, TEX44, TMEM11, BTBD10, CCDC22, PDZK1, PTX4, HSP90AB1, RTN4IP1, HIVEP3, CCDC40, KCNV1, AFAP1L1, ANKRD13C, ZNF827, KCNRG, GIGYF2, SYP, RALGAPA1, ASH1L, NES, SLC16A14,
VSTM5, ITK, AASDH, NAPEPLD, UGGT1, EMC2, ZC3H7A, CST3, ALK, SYNRG, COL19A1, ASPSCR1, ACOT2, TGM1, SCGB3A2, STIP1, DOLPP1, GBX2, RAP2A, PARVG, NCKAP5, SOAT2, TMCO4, CALHM1, ZBTB6,
HPR, SOX30, FOXRED1, COQ7, LRRC63, ADCY8, ICAM2, DLGAP5, USP34, KRT37, MARK4, MYO1E, RBM6, PLA2G5, TXNDC8, BTC, NBEAL1, DMXL1, SEL1L3, TSLIG3A, PHF21B, RUNX3, ITPRIP, DMWD, SMKR1,
SLC16A11, MTIF2, DCT, TANC1, REXO2, ERCC6, AGXT, RASEF, NPPA, CLPP, MSRB3, FAM43B, COX15, FHL1, STYXL1, PYGO2, PYCR1, ADAM12, DHRS1, DPPA4, CCDC87, PBRM1, EPHA6, SREK1, ZNF174,
KLHL22, NFU1, ZNF80, ANP32B, HLA-DRA, FUBP1, MGARP, TFB1M, CHRNB2, RASGEF1B, SLIRP, RXRG, ARHGEF10L, IMPACT, SCN11A, HLA-A, CHCT1, RAMP3, EPS8L2, GATAD2B, FAM131A, TTC5, TEAD4, AJAP1, DCAF16,
ATP13A1, OAZ3, ZNF142, CORO1B, SLC25A37, TIE1, ZNF750, PLEKHB1, BEND6, CCL23, DRC7, DNM1, MUC4, AP1S1, EBPL, ADCY1, NIPAL3, KLF10, KLRC2, NFE2, LRRC10B, TMEM126A, ELMOD3, IDO1, MSI1,
EDN3, SNCAIP, EPHA4, BMP10, LRP4, DCP2, ABCB10, CNOT7, SETD1B, WASHC3, C5orf15, YIPF5, H3C7, TGIF2, ALDH4A1, TMEM88, SLTM, MAP3K20, MTA3, PPP4R3B, CPEB3, TMEM187, NOMO2, EVA1A, DGKA,
EPHB6, ABCC12, TACC1, FXYD6, GLI1, KLHL28, GOLT1B, UNK, C1QB, KDM6B, NEK1, PRR15L, MTG1, SEMA5B, RPUSD3, ZNF652, C1orf50, TARM1, SLC7A3, SLC25A51, C10orf120, PLPBP, OPRD1, BSCL2, LMTK1,
CLEC4M, MRPL13, PPM1F, HSPB2, NPL, SLC16A9, CEP152, ZNF816, CYP3A5, IDI1, BRPF1, CX3CL1, LNPEP, MSLN, HCN2, HCN4, CTSH, SLC30A9, TCHP, ANKRD33, UBE2G1, MTX3, TAAR8, GYPA, HNRNPH3,
TUT4, DOCK11, TRMT1, ZWILCH, SATB2, LDB3, S100A1, NAA80, EXOC4, FLT3, KLHL17, VSTM2L, PUM1, ESM1, PNMT, NEGR1, DAGLA, AASDHPPT, PRMT9, RPGRIP1, IMPG2, CFB, TAS1R2, NECAP2, TOMM70,
MRPL1, TAL1, CYP19A1, CYGB, TEKT4, EGR2, ATAT1, MED25, OAT, MRPS33, CEP295, RDH13, SAFB, ETFA, EXOC2, NOS3, GPX7, CHST6, DNTT, TGFB1, HIC1, IFFO2, DPH6, SPHK2, COL4A3,
MON2, RXFP4, SLAMF9, NCALD, NUDT3, NDUFA9, WASHC5, SFTPB, GADD45B, PCSK7, F2R, RASSF7, PRKAB2, TERT, GRIN2C, AKAP1, TRHDE, GRB10, FSHR, MTF1, DPH2, SCG2, PLA2G3, WRAP53, ZC3H10,
CYP1B1, LMBR1, THEM5, ACAP3, FZD2, ALDOB, RAB32, MMADHC, MRPL11, RNF19A, KDSR, KCNG4, PGAP3, NDUFS7, PUSL1, PCDH7, RHOXF1, SPACA9, EDN1, NCLN, PQBP1, SETD6, GRSF1, FMO4, COL9A1,
PARN, PID1, FAM161A, SEMA4A, IBTK, MAS1L, F13B, TLE1, FAR2, NDUFA10, KCNE1, NARS2, MUC22, RUNX1T1, DNAJC19, RNASEH2B, MRPL44, TRIM3, PSMB10, DMTF1, PHPT1, BET1L, PPEF2, KIF21B, DNAJB8,
RCC2, ZYG11B, MRPS18C, WRNIP1, USP2, ETFB, TMEM209, OXSM, SPTBN5, HSD17B8, TMEM89, ATP10A, ZNF236, FOXP3, DNAH10, SIX3, PRF1, ABHD17A, KPRP, ITGB1, SSTR1, PCDHA5, GJA8, EFNA1, NDUFB5,
FASTKD5, PCYT1B, PAPOLA, KLHL41, PEX11B, FGF17, A1BG, CRLF1, DNMT3L, ZNF212, GLT1D1, SAR1A, EPC2, GZMB, OPRL1, ZNF500, PIEZO1, PATJ, CASR, C20orf144, LHFPL7, COMMD6, MRPL22, FASTKD1, AFMID,
RAD9B, ZKSCAN7, MPO, NUPR2, MRPL2, REP15, HUS1B, DDX25, CLDN15, CAPRIN1, GGTLC1, FXYD7, NDUFAF7, GRK4, ZNF727, PTPRG, DHX35, SHISA9, PDCD1, IFITM10, GSKIP, RIMKLB, SERPINA3, DOCK8, STARD3,
GBX1, NONO, SP7, FIBP, TNFRSF14, SLPI, GBP4, STRN3, ZNF71, UQCC2, SH2D2A, KCTD19, DNAJB5, RNASEH2A, GNA13, ALDH7A1, PCNT, ZNF581, NFKBIB, RAB3IL1, HEATR9, ZFAND2B, MCUR1, RAB11FIP3, CNNM2,
ZNF687, B3GALT1, PPP5C, FBXL18, COX18, OSBPL1A, H2BW1, STMN3, CELF6, ZNF106, SALL1, ADAT2, C1orf35, TSFM, PLEKHO2, DYNLT4, HOMER3, SLC25A18, APOA5, TGOLN2, C1QTNF4, MTCP1, PLEKHG3, KRTAP10-11, KCNH4,
AMBRA1, ANKRD11, SH3GLB2, CAMSAP3, BRD7, POLR2M, NDUFB2, RALGPS2, CRMP1, P3H4, CLEC14A, EFCAB3, EFNB3, THAP9, PCDH17, ANTXR1, BTBD3, APLF, IL24, ADRA1D, BEGAIN, ARHGAP10, H2BC17, NPBWR2, APPL1,
PANK4, NDUFS3, MANSC4, KRTAP1-4, OLFML2B, PRPH, S100A4, MOB3C, SVBP, SERPINA12, PLAT, DPT, TIMMDC1, DUSP22, FGF11, ADCK1, OPRK1, CNBD2, TTN, GATB, SHTN1, TRAT1, TCEAL7, CA14, GATC,
PRPS1L1, PRKD2, CYB5R4, MRPL51, EMC6, ZNF229, GLMN, MMUT, CKB, LAGE3, IBA57, ZC3H12A, AURKAIP1, KDM5B, ADGRG2, BOC, ARF6, TCF25, DOK7, TFEC, TBC1D1, SNRPA, MYO15A, TAX1BP3, GAS2L3,
HOXB8, CXCR6, FKBP9, CALCA, PMEL, LAMB2, CHRM3, NR2C1, CPEB1, TSSK3, HEATR3, CDC42EP3, PCDHA7, RALA, TAPT1, ERRFI1, DCPS, CLN8, FOXL2, DSCAML1, RIDA, ODF1, POFUT2, DOLK, USP32,
CS, MSI2, KIF26B, GDF2, BEST4, KCNJ13, SVOPL, PDSS1, ZC3H4, MPLKIP, OTUD5, UBE2K, CFHR3, TRIP4, STAB1, SCAMP2, TRIM22, TRMT6, PITRM1, SLC31A1, ANXA9, DPH1, PLCG1, DDX28, COMMD2,
TBC1D28, IKZF3, ATP12A, CCDC93, RDH5, DDX1, SBSPON, ALOX5, TRUB2, TEKTL1, GADD45GIP1, PDZD7, DHRS7, KRTAP3-1, CTLA4, NRP2, LRRTM3, ASIC4, PDE12, LRRC56, IZUMO4, ZNF200, LAMA2, CARS2, DHX30,
ASH2L, CAMKMT, COA3, RLIM, TMEM69, ODR4, ATP5MGL, LTBP2, MAST3, ST3GAL5, SLC26A7, SCO1, OTUD7A, PPP1R13L, HIGD2A, KLHL18, HPCAL4, DHRS2, CCDC38, MOB3A, PLCH2, PITX2, C18ORF21, EMC8, DARS2,
SYNE3, CBFA2T2, NDUFV1, NINJ1, EPYC, STAT1, TMEM140, LSM1, MASP1, BEND3, ARSK, DCTN1, CXorf65, ABCA3, CHD8, PCDHA13, LINGO4, ZNF341, PARL, SLC15A4, SRPX, CYB5R1, SLC12A2, ADGRA1, VPS29,
KCNJ3, EEF1A2, PSD, ATAD3B, CLDND1, EBF2, PATL2, DOCK6, HIKESHI, CEP290, FBXO25, POLE3, MYOZ2, PIK3R4, PDE3A, KMT5B, FCRL2, CCDC13, GNB3, REV3L, NEK8, PRMT6, GLRX3, PPIL3, MPV17L2,
ERGIC3, CACNB1, KCNMB3, KYAT1, COA6, MRPL54, SLC60A2, SLC35A2, MRPS17, INTS13, ZBTB7B, RIMS2, EVA1B, AEBP2, NUDT19, TSPAN11, MRM2, NPAP1, NPBWR1, TEX36, POU6F1, ARRB1, SNCG, TBL1X, KIFC3,
ANKRD52, CATSPERD, WDR27, TIAM1, NDRG2, MYO3B, CAMKK1, POLG2, UQCC3, CLDN18, LDB1, TMEM106A, PALB2, CYP11B2, ZNF148, TRMT61A, SERINC1, MIGA2, SLC25A28, FCAMR, LUZP1, TMEM242, SFXN5, MRC2, EDC4,
HERC2, NDUFC1, PCBP3, CLDN12, NRAS, NOA1, DUSP28, GTF2IRD1, TSLIG3B, COL8A1, KPLCE, GALNT9, APCS, MAPK10, MMP28, NSUN6, TUFM, LGALS9, RRH, FAM43A, EBF4, DZANK1, LNX2, RAC2, NEURL1,
ADIG, KRT75, DNAH6, STRIP1, TEFM, APOBEC3C, MIPEP, CA2, NRDC, TRABD2A, DEAF1, SLC25A27, NSD1, ACTR5, PGGHG, GLIPR1L1, HMGXB3, POLG, PSKH2, RAI14, ABHD16B, OLFM2, POU3F1, HLA-DQB2, TNFAIP1,
LONRF3, CRLF3, PCDHB5, UNC45B, AKR1C4, CRYL1, HMGCS2, TNFSF14, RBMS3, BLOC1S4, ELOA, CRIM1, CPXM2, NCCRP1, AK9, MYL1, LIG1, MPDU1, BAZ1B, PLEK2, SPTBN1, HTRA3, TRAF1, PEX11G, SLC36A2,
ZMYND10, CADPS, DPP9, SELENOM, RIOK3, BAG3, CCKAR, PCMTD1, MSH5, TBC1D10B, RAB37, YME1L1, MRPS15, SRL, LRSAM1, NRXN2, BBS9, UVSSA, CAPNS2, PLAC1, NAA35, TREX2, TMEM167A, BAIAP2L2, DNAJB1,
CC2D1A, CST1, RFX8, PYURF, RASIP1, NDRG1, ATP5PO, TAF11, KCNQ4, P2RX2, PRKAA2, C8orf82, MRPS30, MRTFB, CACNA2D3, HNRNPA2B1, EXD3, DRAM2, CSN3, PPIP5K1, CHDH, DNAJB4, LAMA1, SDCBP2, MMP11,
WDR4, BBS7, ART1, ALG6, EPHB1, GADD45G, RADIL, COX10, FAM194C, RABEP2, CARNS1, MRPL46, ADAMDEC1, YAP1, TUBD1, ZNF426, PCDHA4, TPGS1, ISG15, GRK2, ZNF143, IGDCC4, SMPD2, ANO10, RTP4,
MRPS9, CNOT2, TRIM16, POMGNT1, PDCL, SPRN, GIT2, C1orf159, RYR3, PNMA8B, CCDC125, TXLNA, FUT8, CACNA1D, HEMK2, STAR, ABCC10, IGDCC3, FDX1, NDUFAF3, AADACL2, CALR3, NEMP1, EBI3, RFX5,
ZNF639, MRPL47, KLHL15, C1orf226, PITPNM1, HLA-E, NTRK3, RAB3D, KCNH2, TTF1, ASS1, SMIM19, NDUFA13, MYH1, CCR9, GRM5, HSPA14, CNGA3, NCOA3, SLC50A1, TACSTD2, INSYN2B, NEURL4, APOA1, CPOX,
LRRC47, ACADSB, NUP188, TMEM44, TECTB, TRNAU1AP, SLC25A26, NMNAT1, ASCC3, DUS1L, RTRAF, FLG2, CTC1, OTUD3, CNNM1, TYW3, LHFPL5, CHSY3, RGS13, COL4A6, GCSAML, S1PR4, HSD17B12, PTN, MAGEB2,
DDA1, ADAMTSL4, PCDHAC1, GIPC1, FKBP2, VRTN, COX4I1, TNRC18, SLC2A10, LRRC71, HMBS, VTI1B, BICDL1, ZC2HC1A, ZNF606, SSBP1, ACD, CLDN14, GABRE, KLHL24, LRIT3, TAS2R20, SLC8A2, IQCF2, SERPINE1,
TEDC2, GALR1, SPAG4, LRRTM2, GET4, KMT2A, CCL11, TTC13, DNASE2, ASAP3, HBEGF, ACO1, KNTC1, CCDC12, TPST1, HIF3A, STN1, LAMA4, CDC42BPG, MAPK7, TMUB1, TECTA, SGCG, INSR, NDUFA1,
PRSS55, GPR135, IFNA6, PARP6, NANOS3, SLC39A5, CCDC17, MYO7A, C1D, SLC4A10, JSRP1, OTOA, ILK, TAF13, CNTN3, OXT, ENTREP3, NFASC, FAAP100, PCSK5, IRF3, VTI1A, SPINK14, ZNF136, FAM110B,
TRAF4, EVI5L, EPN1, ZNF462, RPUSD4, ZBED2, CBLN3, HTR2A, CARD18, P2RY13, DEFB113, HMGCL, GALNT15, MAP1LC3A, HK2, NTRK1, NELL2, SYNPR, TMEM51, H2BC14, ASIC1, MCEE, KLK10

Gene list: NB7
cell line derived from Neuroblastoma Metastasis (Cell Model Passports, SIDM00156)
Link: https://depmap.org/portal/cell_line/ACH-002285
